PMC7399975 F6
Homo sapiens, Enrichr library PFOCR Pathways 2023

Study: PMC7399975
Set type: genes read from a pathway figure of a published paper
Resource: https://pfocr.wikipathways.org/

Genes (9):
BTK, FADD, FOXO3, GNAL, GNG2, SRC, STAT3, SYK, TEC
